Set: MUSCLE NODE2235
Species: Homo sapiens
Database: SignatureDB (Staudt laboratory)

Genes (6):
ACTG2, CNN1, DES, LMOD1, MYH11, PLN
